Gene set: USP27X
Species: Homo sapiens
Database: Harmonizome dataset Pathway Commons Protein-Protein Interactions
Description: ubiquitin specific peptidase 27, X-linked.  (NCBI Entrez Gene Database, 389856)
Link: http://www.ncbi.nlm.nih.gov/gene/389856
Set type: interacting protein
Association: protein-protein associations from low-throughput or high-throughput protein-protein interaction data
Measurement: association by data aggregation

Genes (28):
AASDHPPT, TAF9, SUPT3H, CNOT1, DEDD, KAT2A, SGF29, PREPL, TADA2B, KLHL23, USP22, UBC, SUPT7L, TAF5L, TAF6L, ATXN7L3, TADA1, CNOT10, KIF7, TRRAP, SND1, SUPT20H, TADA3, SIRT1, ATXN7L2,
ENY2, ATXN7L3B, POFUT2
